# negative regulation of transforming growth factor beta receptor signaling pathway

Organism: Homo sapiens
Source: Harmonizome dataset GO Biological Process Annotations
Set type: biological process
Association: gene-biological process associations from curated gene annotations
Measurement: association by literature curation

Any process that stops, prevents, or reduces the frequency, rate or extent of any TGF-beta receptor signaling pathway. (Gene Ontology, GO_0030512)

Genes (71):
PPM1A PPP1R15A LDLRAD4 PRDM16 HTRA3 SMURF1 SKOR2 LTBP1 PPP1CA UCHL5 ONECUT1 TP53 FBN2 NKX2-1 TGFB1I1 LEMD3 ZFYVE9 PBLD PEG10 SMAD6 ONECUT2 SKOR1 SIRT1 ADAMTSL2 EID2
USP15 TGFB3 SKI VASN WNT1 HTRA4 TGFBR2 SNX25 UBC SKIL CIDEA CD109 RPS27A STUB1 SMAD2 CHST11 NEDD4L MTMR4 PDPK1 BCL9L SMURF2 HSPA5 SNX6 FBN1 TGFBR1
PPP1CB HTRA1 ASPN TGFBR3 CRIPTO BAMBI ADAM17 FAM89B SMAD7 GLG1 PPP1CC CAV2 UBB PIN1 PMEPA1 TGFB1 DAND5 STRAP UBA52 XPO1 SMAD3

Link: http://amigo.geneontology.org/amigo/term/GO:0030512
